D2 dopamine receptor binding
Caenorhabditis elegans, Gene Ontology annotations

Binding to a D2 dopamine receptor.

Identifier: GO:0031749
Parent terms: is a dopamine receptor binding
Aspect: molecular function
Evidence codes: IPI physical interaction

Genes annotated directly (1):
- tsp-17 (Tetraspanin-17): enables, IPI with dop-2 PMID:25474638
